Organism: Homo sapiens
Source: Enrichr library Rummagene signatures
Set type: gene sets mined from supplementary tables of open-access papers
Resource: https://rummagene.com/

Labelled down (235):
ACP3, ADAMTS1, AHNAK, AHR, AIFM2, AMOTL1, ANGPTL1, APOD, ARHGAP20, ARHGAP28, ARID5B, ASRGL1, ASZ1, ATP1B1, AXDND1, AXIN2, BASP1, BCAM, BCHE, BHMT2, BICDL1, BMP6, BRDT, C8B, CACNA1G,
CAP2, CAPN5, CATSPER3, CCDC3, CCN1, CD200, CD274, CDH18, CDH26, CDK8, CDKN2A, CDKN2B, CNGB3, COL10A1, COLEC12, CSMD1, CYP3A5, CYREN, CYRIA, DAB1, DDAH2, DDC, DOCK10, DOK7, DSEL,
EFNB2, EPHA6, EPHB1, EVI2A, EVI2B, FAM3B, FAXDC2, FGL2, FIGN, FILIP1L, FN1, FRY, FSIP2, FZD4, GCLC, GFRAL, GLIPR1L2, GPR18, GPR21, GREB1, GRIA3, GSG1, GUCY1A2, HERC3, HOXA10,
HS3ST1, IL18BP, IL1RAPL1, INPP4B, IYD, JAG1, KIAA0825, KLHL32, LHX4, LHX9, LIPG, LRRN1, LRRN3, LUZP2, MANEA, MAP3K8, MAPK10, MB21D2, MBNL2, MBOAT4, MCTP1, MID1, MTMR7, MUC6, NAP1L5,
NEU4, NKX3-2, NRG3, NRXN1, OAZ3, ODAM, OLFML1, OMG, OR8D1, PCDHB13, PCDHB14, PCDHB7, PCDHB8, PCDHGA1, PCDHGA6, PCDHGB7, PCDHGB8P, PDE10A, PDE5A, PEBP4, PKD1L3, PKIA, PKNOX2, PLCH2, PLD1,
PLGRKT, PPARG, PREX1, PROX2, RAI2, RDH11, RLN1, RLN2, RND3, RTN1, SBSPON, SCN3A, SDK2, SELENOP, SEMA3C, SERPINI1, SHC4, SHOC1, SI, SLC15A2, SLC22A3, SLC30A4, SLC44A3, SLC4A4, SLC5A4,
SPON2, SRGAP3, STEAP2, STUM, SULF2, SUSD2, SYCP3, TACSTD2, TAS2R19, TAS2R20, TAS2R30, TAS2R31, TAS2R33, TAS2R36, TAS2R43, TAS2R45, TAS2R46, TAS2R50, TGM6, TMEM140, TMEM144, TMEM229B, TMEM38B, TMEM47, TNC,
TNFSF4, TRIM43, TRIM43B, TRIM49, TRIM49B, TRIM49C, TRIM49D1, TRIM49D2, TRIM51, TRIM51G, TRIM64, TRIM64B, TRIM64C, TRIM77, TSSK1A, TSSK1B, UBE2E3, UNC5C, UPK1A, USP17L1, USP17L10, USP17L11, USP17L12, USP17L13, USP17L15,
USP17L17, USP17L18, USP17L19, USP17L2, USP17L20, USP17L21, USP17L22, USP17L24, USP17L25, USP17L26, USP17L27, USP17L28, USP17L29, USP17L3, USP17L30, USP17L4, USP17L5, USP17L6P, USP17L7, USP17L8, UTRN, WNK3, XYLT1, ZBTB43, ZMIZ1,
ZNF117, ZNF490, ZNF595, ZNF708, ZNF716, ZNF718, ZNF726, ZNF728, ZNF732, ZNF90

Set: PMC5109294-celldisc201641-s5.xls-Down 0 67P 0 05-ID
Study: PMC5109294
